# Hyperhomocysteinemia

Organism: Homo sapiens
Source: Enrichr library Jensen DISEASES
Set type: genes associated with a disease
Resource: http://diseases.jensenlab.org/

Genes (27):
AHCY, ALB, APOE, BHMT, CASR, CBS, CRP, CTH, DDAH1, DDAH2, DYRK1A, F2, GNMT, HSPA5, MARS1, MMACHC, MMP9, MTHFD1, MTHFR, MTR, MTRR, NOS3, PLLP, PON1, SERPINC1,
SERPINE1, TCN2
